# presumptive forebrain

Organism: Danio rerio
Source: FishEnrichr library Anatomy GeneRIF Predicted zscore
Set type: genes predicted for the term from their co-expression with genes already linked to it

Genes (51):
ascl1a ascl1b bhlhe22 boc cdh2 cdon col4a5 crabp2a cyp26c1 dbx1b dla dld dmbx1a epha4a fabp7a gbx2 gpc4 gsx1 her12 her8a hmx4 hoxd4a irx4a isl2a mdka
neurog1 notch3 nr2e1 nr2f1a nrarpa olig4 otx2b pax6a pax6b pcdh18b pitx3 pou3f2b prdm12b rpl36 sfrp5 six3b six6b smo sox11a sox2 tbx2a tfap2a vsx1 vsx2 yap1
znf503
